cellular response to ionizing radiation (GO:0071479)
Rattus norvegicus, miEAA, GO Annotations indirect mature

microRNAs (17):
- rno-miR-1-3p
- rno-miR-124-3p
- rno-miR-138-5p
- rno-miR-140-5p
- rno-miR-181a-5p
- rno-miR-19b-3p
- rno-miR-200a-3p
- rno-miR-24-3p
- rno-miR-29b-3p
- rno-miR-30a-5p
- rno-miR-30b-5p
- rno-miR-30c-5p
- rno-miR-34a-5p
- rno-miR-350
- rno-miR-499-5p
- rno-miR-93-5p
- rno-miR-9a-5p
